tRNA aminoacylation for protein translation
Gallus gallus, Gene Ontology annotations

The synthesis of aminoacyl tRNA by the formation of an ester bond between the 3'-hydroxyl group of the most 3' adenosine of the tRNA and the alpha carboxylic acid group of an amino acid, to be used in ribosome-mediated polypeptide synthesis.

Identifier: GO:0006418
Parent terms: is a tRNA aminoacylation; part of translation
Child terms with annotated genes: alanyl-tRNA aminoacylation (3); arginyl-tRNA aminoacylation (3); asparaginyl-tRNA aminoacylation (3); aspartyl-tRNA aminoacylation (2); cysteinyl-tRNA aminoacylation (2); glutamyl-tRNA aminoacylation (2); glutaminyl-tRNA aminoacylation (2); glycyl-tRNA aminoacylation (1); histidyl-tRNA aminoacylation (2); isoleucyl-tRNA aminoacylation (2); leucyl-tRNA aminoacylation (2); lysyl-tRNA aminoacylation (1); methionyl-tRNA aminoacylation (1); phenylalanyl-tRNA aminoacylation (5); prolyl-tRNA aminoacylation (2); seryl-tRNA aminoacylation (2); threonyl-tRNA aminoacylation (3); tryptophanyl-tRNA aminoacylation (2); tyrosyl-tRNA aminoacylation (2); valyl-tRNA aminoacylation (1); tRNA aminoacylation for mitochondrial protein translation (7)
Aspect: biological process
Evidence codes: IEA electronic annotation

Genes annotated directly: involved in, IEA (31):
TTC4 IARS EARS2 NARS2 EPRS A0A8V1AAU9 CHST4 NARS DALRD3 TARS2 DARS TARSL2 YARS2 QARS SARS2 HARS1 CARS2 LOC101750690 YARS WARS RARS LARS IARS2 LOC107049913 TARS
LARS2 F1P137 DARS2 SARS1 RARS2 CARS

Further genes annotated to more specific terms (9):
- A0A8V0XGA7
- AARS1 (alanyl-tRNA synthetase 1)
- AARS2 (alanyl-tRNA synthetase 2, mitochondrial)
- AARSD1 (alanyl-tRNA synthetase domain containing 1)
- FARS2 (phenylalanyl-tRNA synthetase 2, mitochondrial)
- FARSA (phenylalanyl-tRNA synthetase alpha subunit)
- FARSB (phenylalanyl-tRNA synthetase beta subunit)
- HARS2 (histidyl-tRNA synthetase 2, mitochondrial)
- LRRC47 (leucine rich repeat containing 47)
